LPAR1 (Homo sapiens): relations recorded in curated interaction databases

LPAR1 interacts with ABCB8 (IntAct/BioGRID) [PMID 28514442]; ABCC4 (BioGRID) [PMID 26186194]; ACAD9 (BioGRID) [PMID 33961781]; ACP2 (IntAct/BioGRID) [PMID 26186194, 28514442]; ADCY6 (IntAct/BioGRID) [PMID 28514442]; ADGRE2 (BioGRID) [PMID 33961781]; ADGRE5 (IntAct/BioGRID) [PMID 26186194, 28514442, 33961781]; ADGRG6 (BioGRID) [PMID 33961781]; ADGRL3 (IntAct/BioGRID) [PMID 28514442, 33961781]; AGPAT4 (BioGRID) [PMID 33961781]; ALG10 (IntAct/BioGRID) [PMID 26186194, 28514442]; ALG11 (BioGRID) [PMID 33961781]; ALG3 (BioGRID) [PMID 26186194, 33961781]; ALG6 (BioGRID) [PMID 26186194]; APPL1 (BioGRID) [PMID 23145131]; ARHGEF11 (HPRD) [PMID 15755723]; ARHGEF12 (HPRD) [PMID 15755723]; ARL10 (IntAct/BioGRID) [PMID 28514442]; ARL6IP5 (IntAct/BioGRID) [PMID 28514442]; ARL6IP6 (BioGRID) [PMID 33961781]; ARV1 (BioGRID) [PMID 26186194]; ATP2A1 (BioGRID) [PMID 33961781]; ATP2B4 (IntAct/BioGRID) [PMID 28514442]; ATP5PB (IntAct/BioGRID) [PMID 28514442]; ATP9A (IntAct/BioGRID) [PMID 26186194, 28514442].
LPAR1 interacts with AXL (BioGRID) [PMID 33961781]; B4GALT3 (BioGRID) [PMID 26186194]; BNIP1 (BioGRID) [PMID 33961781]; BRI3BP (IntAct/BioGRID) [PMID 28514442]; C3AR1 (IntAct/BioGRID) [PMID 28514442, 33961781]; CD47 (BioGRID) [PMID 26186194]; CERS2 (IntAct/BioGRID) [PMID 26186194, 28514442, 33961781]; CERS4 (IntAct/BioGRID) [PMID 28514442]; CERS5 (BioGRID) [PMID 26186194]; CERS6 (IntAct/BioGRID) [PMID 26186194, 28514442, 33961781]; CKAP4 (IntAct/BioGRID) [PMID 26186194, 28514442, 33961781]; CMTM4 (IntAct/BioGRID) [PMID 28514442, 33961781]; CMTM6 (BioGRID) [PMID 26186194]; COL1A1 (IntAct/BioGRID) [PMID 28514442]; COLEC12 (IntAct/BioGRID) [PMID 26186194, 28514442, 33961781]; CRELD1 (BioGRID) [PMID 26186194]; CSGALNACT2 (IntAct/BioGRID) [PMID 26186194, 28514442, 33961781]; CTLA4 (BioGRID) [PMID 33961781]; CXCR4 (IntAct/BioGRID) [PMID 28514442, 33961781]; DERL2 (BioGRID) [PMID 33961781]; DHCR24 (BioGRID) [PMID 33961781]; DRD2 (IntAct/BioGRID) [PMID 28298427]; ECSIT (IntAct/BioGRID) [PMID 26186194, 28514442, 33961781]; ELOVL2 (IntAct/BioGRID) [PMID 28514442]; EMC2 (BioGRID) [PMID 33961781].
LPAR1 interacts with EMC6 (BioGRID) [PMID 33961781]; EMC8 (IntAct/BioGRID) [PMID 28514442, 33961781]; ENPP2 (BioGRID) [PMID 21696367]; ENPP4 (IntAct/BioGRID) [PMID 26186194, 28514442, 33961781]; ENTPD7 (BioGRID) [PMID 26186194]; ERGIC2 (IntAct/BioGRID) [PMID 28514442]; ERGIC3 (BioGRID) [PMID 33961781]; ERMP1 (BioGRID) [PMID 33961781]; EXTL2 (BioGRID) [PMID 26186194, 33961781]; EXTL3 (IntAct/BioGRID) [PMID 26186194, 28514442, 33961781]; FAM20B (IntAct/BioGRID) [PMID 28514442]; FAM210B (IntAct/BioGRID) [PMID 28514442]; FAM241A (IntAct/BioGRID) [PMID 26186194, 28514442]; FAM241B (IntAct/BioGRID) [PMID 26186194, 28514442, 33961781]; FAM8A1 (BioGRID) [PMID 33961781]; FITM2 (IntAct/BioGRID) [PMID 28514442, 33961781]; GAMT (BioGRID) [PMID 33961781]; GIPC1 (BioGRID) [PMID 23145131]; GJC1 (BioGRID) [PMID 26186194]; GNAI3 (HPRD) [PMID 9600933]; GOLGA5 (IntAct/BioGRID) [PMID 26186194, 28514442, 33961781]; GOLGB1 (BioGRID) [PMID 26186194, 33961781]; GOSR2 (BioGRID) [PMID 33961781]; GP1BB (BioGRID) [PMID 26186194]; GPAA1 (BioGRID) [PMID 26186194, 33961781].
LPAR1 interacts with GPAT4 (BioGRID) [PMID 33961781]; GPR137 (IntAct/BioGRID) [PMID 28514442]; GPR21 (IntAct/BioGRID) [PMID 28514442, 33961781]; GPR50 (IntAct/BioGRID) [PMID 28514442]; GPR89A (IntAct/BioGRID) [PMID 26186194, 28514442, 33961781]; GPR89B (BioGRID) [PMID 26186194, 28514442, 33961781]; GPRC5B (IntAct/BioGRID) [PMID 26186194, 28514442]; GPRC5C (IntAct/BioGRID) [PMID 26186194, 28514442]; HACD2 (IntAct/BioGRID) [PMID 26186194, 28514442]; HMGCR (BioGRID) [PMID 26186194]; HNRNPK (BioGRID) [PMID 34133714]; IPPK (IntAct/BioGRID) [PMID 28514442, 33961781]; ITGB4 (BioGRID) [PMID 21696367]; ITPR2 (IntAct/BioGRID) [PMID 26186194, 28514442]; KDSR (BioGRID) [PMID 33961781]; KIAA2013 (BioGRID) [PMID 33961781]; KRAS (IntAct/BioGRID) [PMID 21988832]; KTN1 (IntAct/BioGRID) [PMID 26186194, 28514442]; LEMD3 (IntAct/BioGRID) [PMID 26186194, 28514442, 33961781]; LGALS3 (IntAct/BioGRID) [PMID 26186194, 28514442]; LMBR1 (IntAct/BioGRID) [PMID 26186194, 28514442, 33961781]; LNPK (IntAct/BioGRID) [PMID 26186194, 28514442]; LPCAT3 (IntAct/BioGRID) [PMID 28514442]; LRRC8A (BioGRID) [PMID 26186194]; LRRC8E (BioGRID) [PMID 33961781].
LPAR1 interacts with LYPD3 (IntAct/BioGRID) [PMID 26186194, 28514442, 33961781]; MBOAT7 (BioGRID) [PMID 26186194]; MFSD12 (IntAct/BioGRID) [PMID 28514442]; MFSD5 (IntAct/BioGRID) [PMID 26186194, 28514442]; MFSD8 (IntAct/BioGRID) [PMID 26186194, 28514442, 33961781]; MIA2 (IntAct/BioGRID) [PMID 28514442, 33961781]; MMGT1 (BioGRID) [PMID 33961781]; MRS2 (IntAct/BioGRID) [PMID 26186194, 28514442, 33961781]; MSMO1 (BioGRID) [PMID 33961781]; MT-ATP8 (IntAct/BioGRID) [PMID 28514442]; MT-CO3 (IntAct/BioGRID) [PMID 28514442]; MT-ND1 (BioGRID) [PMID 26186194, 33961781]; MT-ND4 (IntAct/BioGRID) [PMID 28514442]; NDC1 (BioGRID) [PMID 26186194]; NDUFAF1 (IntAct/BioGRID) [PMID 26186194, 28514442, 33961781]; NDUFB3 (IntAct/BioGRID) [PMID 28514442]; NDUFB5 (IntAct/BioGRID) [PMID 28514442]; NEDD4L (BioGRID) [PMID 27448760, 33847006]; NHERF2 (HPRD) [PMID 16203867]; NOP9 (BioGRID) [PMID 26186194]; OCIAD1 (IntAct/BioGRID) [PMID 26186194, 28514442, 33961781]; OXA1L (BioGRID) [PMID 33961781]; P4HTM (BioGRID) [PMID 33961781]; PCDH19 (BioGRID) [PMID 33961781]; PEX13 (IntAct/BioGRID) [PMID 28514442, 33961781].
LPAR1 interacts with PGAP4 (BioGRID) [PMID 26186194, 33961781]; PIGK (BioGRID) [PMID 33961781]; PIGO (IntAct/BioGRID) [PMID 26186194, 28514442]; PIGS (BioGRID) [PMID 33961781]; PIGT (BioGRID) [PMID 33961781]; PIGU (BioGRID) [PMID 26186194, 33961781]; PIGW (BioGRID) [PMID 33961781]; POMK (IntAct/BioGRID) [PMID 28514442]; PRAF2 (BioGRID) [PMID 26186194]; PTDSS2 (BioGRID) [PMID 33961781]; REEP4 (IntAct/BioGRID) [PMID 26186194, 28514442]; REEP5 (BioGRID) [PMID 26186194, 33961781]; REEP6 (IntAct/BioGRID) [PMID 26186194, 28514442, 33961781]; RETREG3 (IntAct/BioGRID) [PMID 26186194, 28514442, 33961781]; RMND1 (IntAct/BioGRID) [PMID 26186194, 28514442, 33961781]; RNF121 (IntAct/BioGRID) [PMID 28514442]; RNF170 (IntAct/BioGRID) [PMID 26186194, 28514442]; RTN2 (IntAct/BioGRID) [PMID 26186194, 28514442]; S1PR2 (IntAct/BioGRID) [PMID 28514442]; SACM1L (IntAct/BioGRID) [PMID 26186194, 28514442, 33961781]; SC5D (BioGRID) [PMID 26186194, 33961781]; SCAMP2 (IntAct/BioGRID) [PMID 26186194, 28514442, 33961781]; SCAMP3 (BioGRID) [PMID 33961781]; SCAP (IntAct/BioGRID) [PMID 26186194, 28514442, 33961781]; SEC62 (BioGRID) [PMID 26186194, 33961781].
LPAR1 interacts with SELENOT (IntAct/BioGRID) [PMID 26186194, 28514442, 33961781]; SERINC1 (IntAct/BioGRID) [PMID 26186194, 28514442, 33961781]; SIGMAR1 (BioGRID) [PMID 33961781]; SLC19A2 (IntAct/BioGRID) [PMID 28514442]; SLC30A5 (BioGRID) [PMID 26186194, 33961781]; SLC30A7 (BioGRID) [PMID 26186194, 33961781]; SLC35B2 (BioGRID) [PMID 26186194, 33961781]; SLC35F2 (IntAct/BioGRID) [PMID 28514442]; SLC39A1 (BioGRID) [PMID 26186194]; SLC39A10 (IntAct/BioGRID) [PMID 28514442]; SLC5A3 (BioGRID) [PMID 26186194]; SLC7A3 (IntAct/BioGRID) [PMID 28514442]; SLC9A1 (IntAct/BioGRID) [PMID 26186194, 28514442, 33961781]; SNX13 (BioGRID) [PMID 33961781]; SNX14 (BioGRID) [PMID 33961781]; SPPL2B (BioGRID) [PMID 26186194]; SPTLC2 (BioGRID) [PMID 33961781]; STARD3NL (BioGRID) [PMID 33961781]; STOM (BioGRID) [PMID 33961781]; STX4 (BioGRID) [PMID 33961781]; STX5 (BioGRID) [PMID 26186194, 33961781]; STX7 (IntAct/BioGRID) [PMID 28514442, 33961781]; STX8 (IntAct/BioGRID) [PMID 26186194, 28514442, 33961781]; SYP (BioGRID) [PMID 33961781]; TAPBP (BioGRID) [PMID 33961781].
LPAR1 interacts with TESC (IntAct/BioGRID) [PMID 28514442, 33961781]; TM9SF1 (BioGRID) [PMID 33961781]; TM9SF2 (BioGRID) [PMID 33961781]; TM9SF3 (BioGRID) [PMID 33961781]; TM9SF4 (BioGRID) [PMID 33961781]; TMEM106B (BioGRID) [PMID 33961781]; TMEM11 (IntAct/BioGRID) [PMID 28514442, 33961781]; TMEM120B (IntAct/BioGRID) [PMID 28514442, 33961781]; TMEM126A (BioGRID) [PMID 33961781]; TMEM161B (IntAct/BioGRID) [PMID 28514442, 33961781]; TMEM164 (IntAct/BioGRID) [PMID 26186194, 28514442]; TMEM186 (IntAct/BioGRID) [PMID 26186194, 28514442, 33961781]; TMEM223 (IntAct/BioGRID) [PMID 28514442]; TMEM87A (IntAct/BioGRID) [PMID 26186194, 28514442, 33961781]; TMEM87B (BioGRID) [PMID 26186194]; TMEM9 (BioGRID) [PMID 33961781]; TMPPE (BioGRID) [PMID 26186194]; TNFRSF10B (BioGRID) [PMID 33961781]; TNFRSF10C (BioGRID) [PMID 33961781]; TNFSF18 (BioGRID) [PMID 33961781]; TPCN1 (IntAct/BioGRID) [PMID 28514442, 33961781]; TSPAN15 (BioGRID) [PMID 33961781]; TSPAN3 (IntAct/BioGRID) [PMID 26186194, 28514442, 33961781]; TTYH1 (BioGRID) [PMID 33961781]; TTYH3 (IntAct/BioGRID) [PMID 28514442].
LPAR1 interacts with TYRO3 (IntAct/BioGRID) [PMID 26186194, 28514442, 33961781]; UQCC1 (BioGRID) [PMID 26186194]; VAMP2 (BioGRID) [PMID 26186194]; VMA21 (BioGRID) [PMID 33961781]; XYLT2 (IntAct/BioGRID) [PMID 28514442]; YIPF6 (BioGRID) [PMID 33961781]; ZDHHC13 (BioGRID) [PMID 33961781]; ZDHHC17 (IntAct/BioGRID) [PMID 26186194, 28514442, 33961781]; ZDHHC18 (IntAct/BioGRID) [PMID 26186194, 28514442, 33961781]; ZDHHC9 (BioGRID) [PMID 26186194, 33961781]; ZMYM3 (BioGRID) [PMID 26186194].